# Defective ALG11 causes ALG11-CDG (CDG-1p)

Organism: Homo sapiens
Source: Harmonizome dataset Reactome Pathways 2014
Set type: pathway

Genes (118):
- MGAT1 (alpha-1,3-mannosyl-glycoprotein 2-beta-N-acetylglucosaminyltransferase)
- SEC24D (SEC24 homolog D, COPII component)
- ALG5 (ALG5 dolichyl-phosphate beta-glucosyltransferase)
- DPM3 (dolichyl-phosphate mannosyltransferase subunit 3, regulatory)
- ALG9 (ALG9 alpha-1,2-mannosyltransferase)
- ALG1 (ALG1 chitobiosyldiphosphodolichol beta-mannosyltransferase)
- MAGT1 (magnesium transporter 1)
- GMPPB (GDP-mannose pyrophosphorylase B)
- GNE (glucosamine (UDP-N-acetyl)-2-epimerase/N-acetylmannosamine kinase)
- ST8SIA2 (ST8 alpha-N-acetyl-neuraminide alpha-2,8-sialyltransferase 2)
- ST6GALNAC1 (ST6 N-acetylgalactosaminide alpha-2,6-sialyltransferase 1)
- DPM1 (dolichyl-phosphate mannosyltransferase subunit 1, catalytic)
- ALG12 (ALG12 alpha-1,6-mannosyltransferase)
- SEC23A (SEC23 homolog A, COPII component)
- PMM1 (phosphomannomutase 1)
- ALG10B (ALG10 alpha-1,2-glucosyltransferase B)
- ST6GALNAC3 (ST6 N-acetylgalactosaminide alpha-2,6-sialyltransferase 3)
- MGAT2 (alpha-1,6-mannosyl-glycoprotein 2-beta-N-acetylglucosaminyltransferase)
- ALG10 (ALG10 alpha-1,2-glucosyltransferase)
- ST6GAL1 (ST6 beta-galactoside alpha-2,6-sialyltransferase 1)
- ST6GAL2 (ST6 beta-galactoside alpha-2,6-sialyltransferase 2)
- NANP (N-acetylneuraminic acid phosphatase)
- B4GALT6 (beta-1,4-galactosyltransferase 6)
- MGAT5 (alpha-1,6-mannosylglycoprotein 6-beta-N-acetylglucosaminyltransferase)
- SEC24C (SEC24 homolog C, COPII component)
- ALG13 (ALG13 UDP-N-acetylglucosaminyltransferase subunit)
- B4GALT1 (beta-1,4-galactosyltransferase 1)
- UAP1 (UDP-N-acetylglucosamine pyrophosphorylase 1)
- DOLPP1 (dolichyldiphosphatase 1)
- ALG8 (ALG8 alpha-1,3-glucosyltransferase)
- EDEM2 (ER degradation enhancing alpha-mannosidase like protein 2)
- SEC24A (SEC24 homolog A, COPII component)
- DAD1 (defender against cell death 1)
- SAR1B (secretion associated Ras related GTPase 1B)
- MANEA (mannosidase endo-alpha)
- ST3GAL1 (ST3 beta-galactoside alpha-2,3-sialyltransferase 1)
- LMAN1 (lectin, mannose binding 1)
- CTSA (cathepsin A)
- ST8SIA1 (ST8 alpha-N-acetyl-neuraminide alpha-2,8-sialyltransferase 1)
- DDOST (dolichyl-diphosphooligosaccharide--protein glycosyltransferase non-catalytic subunit)
- MAN2A1 (mannosidase alpha class 2A member 1)
- PMM2 (phosphomannomutase 2)
- ALG11 (ALG11 alpha-1,2-mannosyltransferase)
- MAN2A2 (mannosidase alpha class 2A member 2)
- PREB (prolactin regulatory element binding)
- EDEM1 (ER degradation enhancing alpha-mannosidase like protein 1)
- MGAT4B (alpha-1,3-mannosyl-glycoprotein 4-beta-N-acetylglucosaminyltransferase B)
- CANX (calnexin)
- GANAB (glucosidase II alpha subunit)
- MGAT4C (MGAT4 family member C)
- MAN1B1 (mannosidase alpha class 1B member 1)
- SRD5A3 (steroid 5 alpha-reductase 3)
- B4GALT5 (beta-1,4-galactosyltransferase 5)
- RFT1 (RFT1 glycolipid translocator homolog)
- EDEM3 (ER degradation enhancing alpha-mannosidase like protein 3)
- B4GALT3 (beta-1,4-galactosyltransferase 3)
- SEC31A (SEC31 homolog A, COPII component)
- UGGT2 (UDP-glucose glycoprotein glucosyltransferase 2)
- GNPNAT1 (glucosamine-phosphate N-acetyltransferase 1)
- GFPT1 (glutamine--fructose-6-phosphate transaminase 1)
- ST6GALNAC4 (ST6 N-acetylgalactosaminide alpha-2,6-sialyltransferase 4)
- MAN1A2 (mannosidase alpha class 1A member 2)
- ST6GALNAC2 (ST6 N-acetylgalactosaminide alpha-2,6-sialyltransferase 2)
- ALG14 (ALG14 UDP-N-acetylglucosaminyltransferase subunit)
- ALG2 (ALG2 alpha-1,3/1,6-mannosyltransferase)
- MVD (mevalonate diphosphate decarboxylase)
- MCFD2 (multiple coagulation factor deficiency 2, ER cargo receptor complex subunit)
- TUSC3 (tumor suppressor candidate 3)
- SEC13 (SEC13 homolog, nuclear pore and COPII component)
- DHDDS (dehydrodolichyl diphosphate synthase subunit)
- B4GALT4 (beta-1,4-galactosyltransferase 4)
- ST3GAL5 (ST3 beta-galactoside alpha-2,3-sialyltransferase 5)
- MOGS (mannosyl-oligosaccharide glucosidase)
- SEC24B (SEC24 homolog B, COPII component)
- NANS (N-acetylneuraminate synthase)
- ALG6 (ALG6 alpha-1,3-glucosyltransferase)
- GFPT2 (glutamine--fructose-6-phosphate transaminase 2)
- CMAS (cytidine monophosphate N-acetylneuraminic acid synthetase)
- NEU1 (neuraminidase 1)
- MPDU1 (mannose-P-dolichol utilization defect 1)
- SLC35A1 (solute carrier family 35 member A1)
- PDIA3 (protein disulfide isomerase family A member 3)
- SLC17A5 (solute carrier family 17 member 5)
- GMPPA (GDP-mannose pyrophosphorylase A)
- ST3GAL3 (ST3 beta-galactoside alpha-2,3-sialyltransferase 3)
- ST3GAL2 (ST3 beta-galactoside alpha-2,3-sialyltransferase 2)
- UGGT1 (UDP-glucose glycoprotein glucosyltransferase 1)
- MLEC (malectin)
- ST6GALNAC5 (ST6 N-acetylgalactosaminide alpha-2,6-sialyltransferase 5)
- MGAT4A (alpha-1,3-mannosyl-glycoprotein 4-beta-N-acetylglucosaminyltransferase A)
- ST8SIA6 (ST8 alpha-N-acetyl-neuraminide alpha-2,8-sialyltransferase 6)
- MAN1C1 (mannosidase alpha class 1C member 1)
- RPN2 (ribophorin II)
- ALG3 (ALG3 alpha-1,3- mannosyltransferase)
- DOLK (dolichol kinase)
- MAN1A1 (mannosidase alpha class 1A member 1)
- PGM3 (phosphoglucomutase 3)
- ST3GAL6 (ST3 beta-galactoside alpha-2,3-sialyltransferase 6)
- ST8SIA5 (ST8 alpha-N-acetyl-neuraminide alpha-2,8-sialyltransferase 5)
- FUT8 (fucosyltransferase 8)
- MGAT3 (beta-1,4-mannosyl-glycoprotein 4-beta-N-acetylglucosaminyltransferase)
- PRKCSH (PRKCSH beta subunit of glucosidase II)
- B4GALT2 (beta-1,4-galactosyltransferase 2)
- GLB1 (galactosidase beta 1)
- ST8SIA3 (ST8 alpha-N-acetyl-neuraminide alpha-2,8-sialyltransferase 3)
- NPL (N-acetylneuraminate pyruvate lyase)
- STT3A (STT3 oligosaccharyltransferase complex catalytic subunit A)
- ST8SIA4 (ST8 alpha-N-acetyl-neuraminide alpha-2,8-sialyltransferase 4)
- NEU2 (neuraminidase 2)
- DPAGT1 (dolichyl-phosphate N-acetylglucosaminephosphotransferase 1)
- MPI (mannose phosphate isomerase)
- ST3GAL4 (ST3 beta-galactoside alpha-2,3-sialyltransferase 4)
- RPN1 (ribophorin I)
- ST6GALNAC6 (ST6 N-acetylgalactosaminide alpha-2,6-sialyltransferase 6)
- DPM2 (dolichyl-phosphate mannosyltransferase subunit 2, regulatory)
- NEU3 (neuraminidase 3)
- NEU4 (neuraminidase 4)
- CALR (calreticulin)
